Organism: Macaca mulatta
Source: Gene Ontology annotations
Aspect: biological process
Evidence codes: IBA biological aspect of ancestor; IEA electronic annotation

Genes annotated directly (2):
- PSME1 (proteasome activator subunit 1): involved in, IBA; IEA
- PSME3 (proteasome activator subunit 3): involved in, IEA; IBA

Genes annotated directly: involved in, IEA (30):
APOE DNAAF4 GPX1 LOC699631 NUDT15 PKD1 PRKACA PSMA1 PSMA2 PSMA3 PSMA4 PSMA5 PSMA6 PSMA7 PSMA8 PSMB1 PSMB2 PSMB3 PSMB4 PSMB5 PSMB6 PSMB7 PSMD14 PSME2 RHBDF1
TMF1 UBQLN1 UBQLN4 UCHL5 USP14

Further genes annotated to more specific terms (135):
- A0A5F8ALB9
- AKT1 (AKT serine/threonine kinase 1)
- ALAD (aminolevulinate dehydratase)
- AQP11 (aquaporin 11)
- ARAF (A-Raf proto-oncogene, serine/threonine kinase)
- ATXN3 (ataxin 3)
- AXIN1 (axin 1)
- AXIN2 (axin 2)
- BAG5 (BAG cochaperone 5)
- BAG6 (BAG cochaperone 6)
- BCAP31 (B cell receptor associated protein 31)
- CAMLG (calcium modulating ligand)
- CBFA2T3 (CBFA2/RUNX1 partner transcriptional co-repressor 3)
- CBX4 (chromobox 4)
- CCAR2 (cell cycle and apoptosis regulator 2)
- CCDC6 (coiled-coil domain containing 6)
- CDC20 (cell division cycle 20)
- CDC20B (cell division cycle 20B)
- CLU (clusterin)
- COMMD1 (copper metabolism domain containing 1)
- COP1 (COP1 E3 ubiquitin ligase)
- CSNK1A1 (casein kinase 1 alpha 1)
- CSNK1E (casein kinase 1 epsilon)
- CSNK2A2 (casein kinase 2 alpha 2)
- DAB2 (DAB adaptor protein 2)
- DAB2IP (DAB2 interacting protein)
- DDA1 (DET1 and DDB1 associated 1)
- DDRGK1 (DDRGK domain containing 1)
- DESI1 (desumoylating isopeptidase 1)
- DET1 (DET1 partner of COP1 E3 ubiquitin ligase)
- DVL1 (dishevelled segment polarity protein 1)
- ECSCR (endothelial cell surface expressed chemotaxis and apoptosis regulator)
- EDEM1 (ER degradation enhancing alpha-mannosidase like protein 1)
- EDEM2 (ER degradation enhancing alpha-mannosidase like protein 2)
- EIF3H (eukaryotic translation initiation factor 3 subunit H)
- ERF (ETS2 repressor factor)
- FBXO32 (F-box protein 32)
- FBXW7 (F-box and WD repeat domain containing 7)
- FBXW8 (F-box and WD repeat domain containing 8)
- FHIT (fragile histidine triad diadenosine triphosphatase)
- FOXF2 (forkhead box F2)
- FZR1 (fizzy and cell division cycle 20 related 1)
- GABARAP (GABA type A receptor-associated protein)
- GABARAPL2 (GABA type A receptor associated protein like 2)
- GIPC1 (GIPC PDZ domain containing family member 1)
- GLMN (glomulin, FKBP associated protein)
- GNA12 (G protein subunit alpha 12)
- GSK3A (glycogen synthase kinase 3 alpha)
- GSK3B (glycogen synthase kinase 3 beta)
- HAMP (hepcidin antimicrobial peptide)
- HERPUD1 (homocysteine inducible ER protein with ubiquitin like domain 1)
- HFE (homeostatic iron regulator)
- HSP90AB1 (heat shock protein 90 alpha family class B member 1)
- HSPBP1 (HSPA (Hsp70) binding protein 1)
- KAT2A (lysine acetyltransferase 2A)
- KLHL40 (kelch like family member 40)
- LAMP3 (lysosomal associated membrane protein 3)
- LOC720054 (heat shock 70 kDa protein 1A)
- LRRK2 (leucine rich repeat kinase 2)
- MAP1A (microtubule associated protein 1A)
- MAPK9 (mitogen-activated protein kinase 9)
- MARCHF7 (membrane associated ring-CH-type finger 7)
- MDM2 (MDM2 proto-oncogene)
- MRPS6 (mitochondrial ribosomal protein S6)
- MTOR (mechanistic target of rapamycin kinase)
- N4BP1 (NEDD4 binding protein 1)
- NEURL3 (neuralized E3 ubiquitin protein ligase 3)
- NKD2 (NKD inhibitor of WNT signaling pathway 2)
- NOP53 (NOP53 ribosome biogenesis factor)
- NUB1 (negative regulator of ubiquitin like proteins 1)
- OGT (O-linked N-acetylglucosamine (GlcNAc) transferase)
- OPHN1 (oligophrenin 1)
- OSBPL7 (oxysterol binding protein like 7)
- PABIR2 (PABIR family member 2)
- PABIR3 (PABIR family member 3)
- PAQR3 (progestin and adipoQ receptor family member 3)
- PHF20L1 (PHD finger protein 20 like 1)
- PIAS1 (protein inhibitor of activated STAT 1)
- PLK1 (polo like kinase 1)
- PLK3 (polo like kinase 3)
- PPEF1 (protein phosphatase with EF-hand domain 1)
- PRICKLE1 (prickle planar cell polarity protein 1)
- PRKCG (protein kinase C gamma)
- PRKN (parkin RBR E3 ubiquitin protein ligase)
- PSEN1 (presenilin 1)
- PSMD10 (proteasome 26S subunit, non-ATPase 10)
- PSMF1 (proteasome inhibitor subunit 1)
- RACK1 (receptor for activated C kinase 1)
- RAD23A (RAD23 homolog A, nucleotide excision repair protein)
- RAD23B (RAD23 homolog B, nucleotide excision repair protein)
- RBX1 (ring-box 1)
- RCHY1 (ring finger and CHY zinc finger domain containing 1)
- RNF180 (ring finger protein 180)
- RNFT1 (ring finger protein, transmembrane 1)
- RNFT2 (ring finger protein, transmembrane 2)
- RPP21 (ribonuclease P subunit p21)
- SGTA (small glutamine rich tetratricopeptide repeat co-chaperone alpha)
- SH3RF2 (SH3 domain containing ring finger 2)
- SIK2 (salt inducible kinase 2)
- SIRT1 (sirtuin 1)
- SIRT2 (sirtuin 2)
- SIRT6 (sirtuin 6)
- SOCS4 (suppressor of cytokine signaling 4)
- SOCS5 (suppressor of cytokine signaling 5)
- STK33 (serine/threonine kinase 33)
- STYX (serine/threonine/tyrosine interacting protein)
- SVIP (small VCP interacting protein)
- TAF1 (TATA-box binding protein associated factor 1)
- TF (transferrin)
- TLK2 (tousled like kinase 2)
- TMEM259 (transmembrane protein 259)
- TMTC3 (transmembrane O-mannosyltransferase targeting cadherins 3)
- TMX1 (thioredoxin related transmembrane protein 1)
- TREM2 (triggering receptor expressed on myeloid cells 2)
- TRIB1 (tribbles pseudokinase 1)
- TRIB2 (tribbles pseudokinase 2)
- TRIB3 (tribbles pseudokinase 3)
- TRIM39 (tripartite motif containing 39)
- TTC36 (tetratricopeptide repeat domain 36)
- UBQLN2 (ubiquilin 2)
- UBXN1 (UBX domain protein 1)
- UBXN2A (UBX domain protein 2A)
- USP13 (ubiquitin specific peptidase 13)
- USP19 (ubiquitin specific peptidase 19)
- USP25 (ubiquitin specific peptidase 25)
- USP26 (ubiquitin specific peptidase 26)
- USP38 (ubiquitin specific peptidase 38)
- USP5 (ubiquitin specific peptidase 5)
- USP7 (ubiquitin specific peptidase 7)
- USP9X (ubiquitin specific peptidase 9 X-linked)
- VCP (valosin containing protein)
- WAC (WW domain containing adaptor with coiled-coil)
- XPO1 (exportin 1)
- ZER1 (zyg-11 related cell cycle regulator)
- ZYG11B (zyg-11 family member B, cell cycle regulator)

GO term: regulation of proteasomal protein catabolic process
Any process that modulates the rate, frequency, or extent of the chemical reactions and pathways resulting in the breakdown of a protein or peptide by hydrolysis of its peptide bonds that is mediated by the proteasome.
Identifier: GO:0061136
Parent terms: is a regulation of protein catabolic process
Regulates: regulates proteasomal protein catabolic process
Child terms with annotated genes: regulation of proteasomal ubiquitin-dependent protein catabolic process (102); negative regulation of proteasomal protein catabolic process (47); positive regulation of proteasomal protein catabolic process (87); regulation of ERAD pathway (23)
